Organism: Aspergillus nidulans FGSC A4
Source: Gene Ontology annotations
Aspect: cellular component
Evidence codes: IBA biological aspect of ancestor

Genes annotated directly (1):
- ANIA_11019 (ERF4 family protein): part of, IBA

GO term: endoplasmic reticulum palmitoyltransferase complex
A complex of the endoplasmic reticulum that catalyzes S-palmitoylation, the addition of palmitate (C16:0) or other long-chain fatty acids to proteins at a cysteine residue.
Identifier: GO:0031211
Parent terms: is a palmitoyltransferase complex; is a endoplasmic reticulum protein-containing complex
